URIDINE
Homo sapiens, DGIdb

Targets (8):
- SERPINE1 (serpin family E member 1): NCI
- SLC28A1 (solute carrier family 28 member 1): DTC, NCI
- SLC28A2 (solute carrier family 28 member 2): DTC, NCI
- SLC28A3 (solute carrier family 28 member 3): DTC
- SLC29A1 (solute carrier family 29 member 1 (Augustine blood group)): NCI
- SLC2A4 (solute carrier family 2 member 4): NCI
- TAT (tyrosine aminotransferase): NCI
- TYMP (thymidine phosphorylase): TTD
